Gene set: Lipoblastoma
Species: Homo sapiens
Database: Enrichr library DisGeNET
Set type: genes associated with a disease
Resource: https://www.disgenet.org

Genes (10):
CDK4, HAS2, HMGA2, PLAG1, RAB2A, COL1A2, CD6, COL3A1, MDM2, CDKN2A
